Relations of Homo sapiens RAB39A in curated interaction databases, through Pathway Commons

RAB39A interacts with APP (BioGRID) [PMID 21832049]; ATG14 (IntAct) [PMID 24349490]; BECN1 (IntAct) [PMID 24349490]; BLZF1 (IntAct/BioGRID) [PMID 25416956, 32296183]; C9orf72 (BioGRID) [PMID 27103069]; C9orf78 (BioGRID) [PMID 35241646]; CCNF (BioGRID) [PMID 36114006]; CD177 (IntAct) [PMID 21193407]; CLEC16A (BioGRID) [PMID 36538041]; EGLN3 (BioGRID) [PMID 26972000]; FURIN (BioGRID) [PMID 34709727]; GABARAPL1 (IntAct) [PMID 20562859]; GOLGA2 (IntAct/BioGRID) [PMID 25416956, 32296183]; GORASP2 (IntAct/BioGRID) [PMID 32296183]; HEXIM1 (BioGRID) [PMID 29845934]; KLK8 (BioGRID) [PMID 26186194]; KLRC1 (BioGRID) [PMID 33961781]; LMBR1L (BioGRID) [PMID 31073040]; NOL6 (IntAct/BioGRID) [PMID 30021884]; NTRK3 (IntAct/BioGRID) [PMID 35384245]; PIK3C3 (IntAct) [PMID 24349490]; PLEKHA4 (BioGRID) [PMID 31091453]; RAB10 (IntAct/BioGRID) [PMID 26824392, 30021884]; RAB12 (IntAct) [PMID 26824392]; RAB14 (IntAct/BioGRID) [PMID 30021884].
RAB39A interacts with RAB1A (IntAct) [PMID 22939626]; RAB3GAP1 (BioGRID) [PMID 16923123]; RAB8A (IntAct) [PMID 26824392, 29125462]; RDH10 (IntAct/BioGRID) [PMID 27173435]; SOX2 (BioGRID) [PMID 34732716]; UBL4A (BioGRID) [PMID 23246001]; UVRAG (IntAct) [PMID 24349490]; ZFP36L2 (BioGRID) [PMID 29449217]; ZNF131 (BioGRID) [PMID 26841866].